GO term: RNA strand annealing activity
Species: Homo sapiens
Database: Gene Ontology annotations
Description: An activity that facilitates the formation of a complementary double-stranded RNA molecule.
Identifier: GO:0033592
Parent terms: is a single-stranded RNA binding; is a catalytic activity, acting on RNA; is a annealing activity
Aspect: molecular function
Evidence codes: IDA direct assay

Genes annotated directly (3):
- FXR1 (FMR1 autosomal homolog 1): enables, IDA PMID:17057366
- DDX3X (DEAD-box helicase 3 X-linked): enables, IDA PMID:27546789
- FMR1 (fragile X messenger ribonucleoprotein 1): enables, IDA PMID:17057366
